Organism: Mus musculus
Source: Gene Ontology annotations
Aspect: biological process
Evidence codes: IBA biological aspect of ancestor; IEA electronic annotation; ISO sequence orthology; ISS sequence or structural similarity

Genes annotated directly (1):
- Mtfmt (mitochondrial methionyl-tRNA formyltransferase): involved in, IEA; ISS; IBA; ISO

GO term: conversion of methionyl-tRNA to N-formyl-methionyl-tRNA
The modification process that results in the conversion of methionine charged on a tRNA(fMet) to N-formyl-methionine-tRNA(fMet).
Identifier: GO:0071951
Parent terms: is a charged-tRNA amino acid modification
